Organism: Drosophila melanogaster
Source: Alliance of Genome Resources curated wild-type expression

Genes expressed here (1):
- stg (string): (embryonic stage 9, RNA in situ) PMID:10101114

Structure: mitotic domain 25
At about 115mins after the onset of mitosis stage 14, the first cells in the ventral territory immediately adjacent to mitotic domain 14, divide. These first dividing cells constitute mitotic domain 25, whose metamerically reiterated members are located among the cells of domain M that begin division about 25mins later and will divide asynchronously.
Identifier: FBbt:00000084
Synonyms: mitotic domain delta14-25
Parent terms: is a mitotic domain; part of stage 9 embryo
